Organism: Mus musculus
Source: MSigDB 2026.2.Mm, Mammalian Phenotype Ontology

Members (24):
- Actn4 (actinin alpha 4)
- Casp3 (caspase 3)
- Cdkn1c (cyclin dependent kinase inhibitor 1C)
- Col4a2 (collagen, type IV, alpha 2)
- Cryab (crystallin, alpha B)
- Cryba1 (crystallin, beta A1)
- Crygc (crystallin, gamma C)
- Dlg1 (discs large MAGUK scaffold protein 1)
- Fgf10 (fibroblast growth factor 10)
- Foxe3 (forkhead box E3)
- Fyco1 (FYVE and coiled-coil domain containing 1)
- Gbf1 (golgi-specific brefeldin A-resistance factor 1)
- Glrx (glutaredoxin)
- Hsf4 (heat shock transcription factor 4)
- Lmx1b (LIM homeobox transcription factor 1 beta)
- Med1 (mediator complex subunit 1)
- Mip (major intrinsic protein of lens fiber)
- Pank4 (pantothenate kinase 4)
- Pax6 (paired box 6)
- Pxdn (peroxidasin)
- Pygo2 (pygopus 2)
- Sipa1l3 (signal-induced proliferation-associated 1 like 3)
- Sparc (secreted acidic cysteine rich glycoprotein)
- Trpm3 (transient receptor potential cation channel, subfamily M, member 3)

Set: MP_ABNORMAL_LENS_EPITHELIUM_MORPHOLOGY
any structural anomaly in the one or more of the layers of epithelial cells in the lens
Exact source: MP:0003237
